GO term: hydroxymethylglutaryl-CoA synthase activity
Species: Danio rerio
Database: Gene Ontology annotations
Description: Catalysis of the reaction: acetoacetyl-CoA + acetyl-CoA + H2O = (S)-3-hydroxy-3-methylglutaryl-CoA + CoA + H+.
Identifier: GO:0004421
Parent terms: is a acyltransferase activity, acyl groups converted into alkyl on transfer
Aspect: molecular function
Evidence codes: IBA biological aspect of ancestor; IEA electronic annotation

Genes annotated directly (1):
- hmgcs1 (3-hydroxy-3-methylglutaryl-CoA synthase 1 (soluble)): enables, IEA; IBA
